Organism: Homo sapiens
Source: miEAA, GO Annotations indirect mature

microRNAs (37):
hsa-miR-1224-5p, hsa-miR-124-5p, hsa-miR-1250-3p, hsa-miR-128-3p, hsa-miR-1304-5p, hsa-miR-141-5p, hsa-miR-148a-5p, hsa-miR-153-5p, hsa-miR-204-5p, hsa-miR-211-5p, hsa-miR-216a-3p, hsa-miR-22-5p, hsa-miR-27a-3p, hsa-miR-27b-3p, hsa-miR-3148, hsa-miR-335-3p, hsa-miR-3681-3p, hsa-miR-3915, hsa-miR-3928-3p, hsa-miR-3978, hsa-miR-4496, hsa-miR-4689, hsa-miR-4755-5p, hsa-miR-5006-3p, hsa-miR-502-5p,
hsa-miR-548c-3p, hsa-miR-5584-3p, hsa-miR-5692a, hsa-miR-5696, hsa-miR-579-3p, hsa-miR-6124, hsa-miR-623, hsa-miR-627-3p, hsa-miR-664b-3p, hsa-miR-6832-3p, hsa-miR-6858-5p, hsa-miR-6875-3p

microRNA set: myeloid dendritic cell antigen processing and presentation (GO:0002469)
